Transcription factor: NKX62
Species: Homo sapiens
Database: ChEA3, ARCHS4 co-expression library
Content: the 300 genes whose expression follows the factor's most closely across public RNA-seq samples

Co-expressed genes (300):
HAPLN2, MOBP, TMEM235, MBP, SEPTIN4, CARNS1, PAQR6, APLP1, PRR18, MOG, PLEKHB1, ABCA2, LMTK1, GNAO1, TPPP, MAG, MTURN, DBNDD2, LGI3, FGF1, SRCIN1, PLEKHH1, CERCAM, CDK18, TMEM151A,
TUBB4A, MYRF, ERMN, PLP1, MAPK8IP1, B3GAT1, INPP5A, GPRC5B, BCAS1, KCNJ9, CNP, DAAM2, TMEM278, DNAJB2, FAIM2, NDRG2, KIF5A, GPR37, EFHD1, TTYH2, CEND1, RAPGEF5, CA11, QDPR, HSPA2,
SNCB, BRSK1, CNDP1, NRXN2, NFASC, TP53INP2, CAMK2N1, GJC2, SYN1, CLIP3, NDRG4, SEPTIN8, RUNDC3A, ELAVL3, RAB3A, CACNG7, SCAMP5, BRSK2, PRKCG, PPP2R2C, CAMK2B, SLC5A11, PEBP1, LHPP, FA2H,
KIF5C, CPLX1, MAPK8IP2, CNTNAP4, TAFA5, CADM4, PLXNB3, FAM131B, SV2A, MAPT, ENHO, LARP6, CADM3, OPALIN, CTNND2, APBB1, TMEM59L, DNAJC6, GABBR2, JPH3, GABBR1, LRRC4B, PNMA8B, JPH4, AK5,
RAB6B, PRKAR1B, SELENOW, PRRT2, VAMP2, SULT4A1, STMN3, PHYHIP, KNDC1, CNTN2, KIF1A, PINK1, CTXN1, PALM, DNM1, MAP6D1, HIPK2, SLC12A5, GDF1, APC2, FEZ1, PIANP, NCAM1, GABRD, RBFOX3,
MAP1A, GDI1, CPLX2, CNIH2, PTGDS, OLFM1, SLC17A7, SYP, SEZ6L2, AGAP1, ASPHD1, SLC8A2, EPB41L1, RBFOX1, CAMK2A, CORO2B, RAPGEF4, PACSIN1, MT-ND3, KCNMB4, REEP2, NCS1, CLDND1, SLC22A17, THRA,
PVALB, PSD, KCNJ10, STXBP1, PSD2, GRIN1, SEC62, STX1B, SLAIN1, NACAD, ALDOC, SHTN1, UQCRB, RPS28, IQSEC3, ROGDI, DLG4, TTBK1, SYNGR1, FMNL2, FAM107A, HPCAL4, ADORA1, RIMS3, FAM219A,
SCN2B, SYT11, HDAC11, STMN4, MAPRE3, ASPNAT, FBXO2, SNAP91, NCDN, CERS1, NYAP1, CRYAB, ATP1A2, GTF2IP1, LY6H, SYN2, RPH3A, SLCO1A2, ZCCHC24, GAS7, ARHGEF4, ARNT2, ATP2B3, CHST1, PACS2,
MAP6, LYNX1, LMTK3, PAIP2B, MGAT3, KCNC1, ATP1A3, TTLL7, GNG13, KCTD8, GRM3, ADGRL1, KCNT1, SPOCK3, SEPTIN3, WASF3, GPM6B, ITPR1, SSBP3, CELF5, SNPH, SMIM10L2B, ARHGDIG, GPR62, BSN,
RAB40B, SMIM10L2A, DTX3, CA8, KCNQ2, LPAR1, RPL37A, PCP2, COBL, MTSS2, MCF2L, SHISA6, HAPLN4, PKP4, B4GAT1, PDZD4, NAPB, NRBP2, PCP4, TMEM151B, FAM171A1, SH3GL3, ATP1B2, CDK5R2, CHN1,
KIF3C, SLC25A23, FBXL16, PEX5L, CLCN4, TRIM2, TOMM7, KCNJ4, DIRAS2, TCEAL2, LINGO1, RGS11, IGSF8, DNM3, NAP1L2, KIAA0930, ATP2B2, KCNIP4, SCN1B, RNF208, ARHGEF25, RTN4, CAPN12, YIPF4, GPR162,
EFS, SYNGR3, NRGN, PHF24, KIAA1549L, NGEF, GNG3, SH3GL2, ZNF358, DLG2, GPM6A, DIRAS1, CALB1, CAMTA1, CADM2, IDS, TRPC3, ARHGAP21, PGBD5, HCN2, KIAA0513, TYRO3, THY1, ELOB, DUSP8
